# hypotrichosis 15

Organism: Homo sapiens
Source: Rat Genome Database disease ontology annotations
Evidence codes: IAGP association of genotype and phenotype

A hypotrichosis that is characterized by sparse or absent hair on the scalp and/or body, and eyebrows and eyelashes may be sparse or absent as well that has material basis in homozygous mutation in the C3ORF52 gene on chromosome 3q13.

Genes annotated directly (1):
- C3orf52 (chromosome 3 open reading frame 52): IAGP from ClinVar; IAGP from OMIM; IAGP from ClinVar PMID:25741868

Identifier: DOID:0060968
Synonyms: HYPT15
Parent terms: is a autosomal recessive disease; is a hypotrichosis
